Regulatory T (Treg) cell, Undefined, Head And Neck Squamous Cell Carcinoma
Homo sapiens, CellMarker 2.0

Cell Ontology: CL:0000815
Papers: CD26 expression and adenosine deaminase activity in regulatory T cells (Treg) and CD4(+) T effector cells in patients with head and neck squamous cell carcinoma. Oncoimmunology 2012 (PMID 22934258)
Tissue: Undefined
Condition: Head And Neck Squamous Cell Carcinoma

Marker genes (2):
- DPP4 (dipeptidyl peptidase 4): reported as CD26; experiment (PMID 22934258)
- ADA (adenosine deaminase): experiment (PMID 22934258)
